positive regulation of cholesterol efflux
Bos taurus, Gene Ontology annotations

Any process that increases the frequency, rate or extent of cholesterol efflux. Cholesterol efflux is the directed movement of cholesterol, cholest-5-en-3-beta-ol, out of a cell or organelle.

Identifier: GO:0010875
Parent terms: is a regulation of cholesterol efflux; is a positive regulation of cholesterol transport
Regulates: positively regulates cholesterol efflux
Aspect: biological process
Evidence codes: IBA biological aspect of ancestor; IEA electronic annotation; ISS sequence or structural similarity

Genes annotated directly (4):
- NR1H2 (nuclear receptor subfamily 1 group H member 2): involved in, IBA
- ADIPOQ (adiponectin, C1Q and collagen domain containing): involved in, ISS (occurs in macrophage); ISS
- APOA1 (apolipoprotein A1): involved in, IEA; ISS
- NR1H3 (nuclear receptor subfamily 1 group H member 3): involved in, ISS; IBA; IEA

Genes annotated directly: involved in, IEA (7):
- ABCA12 (ATP binding cassette subfamily A member 12)
- ABCA3 (ATP binding cassette subfamily A member 3)
- APOE (apolipoprotein E)
- EEPD1 (endonuclease/exonuclease/phosphatase family domain containing 1)
- GPS2 (G protein pathway suppressor 2)
- PTCH1 (patched 1)
- SIRT1 (sirtuin 1)
